# EP300 (EP300 lysine acetyltransferase) (part 7 of 15)

Organism: Homo sapiens
Source: GTRD 20.06
Method: at least one ChIP-seq meta-cluster of the factor in the promoter, -1000 to +100 bp from the transcription start site

Bound genes, continued:
ENSG00000254816, ENSG00000254819, ENSG00000254829, ENSG00000254842, ENSG00000254851, ENSG00000254853, ENSG00000254854, ENSG00000254860, ENSG00000254871, ENSG00000254879, ENSG00000254884, ENSG00000254887, ENSG00000254892, ENSG00000254893, ENSG00000254894, ENSG00000254906, ENSG00000254909, ENSG00000254924, ENSG00000254929, ENSG00000254952, ENSG00000254953, ENSG00000254966, ENSG00000254973, ENSG00000254974, ENSG00000254979,
ENSG00000254987, ENSG00000254988, ENSG00000255007, ENSG00000255045, ENSG00000255050, ENSG00000255052, ENSG00000255054, ENSG00000255057, ENSG00000255065, ENSG00000255073, ENSG00000255085, ENSG00000255088, ENSG00000255093, ENSG00000255094, ENSG00000255104, ENSG00000255109, ENSG00000255121, ENSG00000255136, ENSG00000255139, ENSG00000255144, ENSG00000255145, ENSG00000255146, ENSG00000255159, ENSG00000255166, ENSG00000255170,
ENSG00000255182, ENSG00000255187, ENSG00000255188, ENSG00000255193, ENSG00000255198, ENSG00000255200, ENSG00000255207, ENSG00000255226, ENSG00000255227, ENSG00000255231, ENSG00000255232, ENSG00000255234, ENSG00000255236, ENSG00000255239, ENSG00000255254, ENSG00000255257, ENSG00000255267, ENSG00000255270, ENSG00000255276, ENSG00000255280, ENSG00000255292, ENSG00000255296, ENSG00000255299, ENSG00000255300, ENSG00000255308,
ENSG00000255309, ENSG00000255311, ENSG00000255313, ENSG00000255318, ENSG00000255326, ENSG00000255327, ENSG00000255330, ENSG00000255336, ENSG00000255339, ENSG00000255347, ENSG00000255356, ENSG00000255358, ENSG00000255369, ENSG00000255371, ENSG00000255377, ENSG00000255400, ENSG00000255403, ENSG00000255418, ENSG00000255422, ENSG00000255427, ENSG00000255432, ENSG00000255439, ENSG00000255443, ENSG00000255445, ENSG00000255448,
ENSG00000255457, ENSG00000255463, ENSG00000255465, ENSG00000255471, ENSG00000255502, ENSG00000255505, ENSG00000255507, ENSG00000255508, ENSG00000255513, ENSG00000255517, ENSG00000255518, ENSG00000255519, ENSG00000255533, ENSG00000255535, ENSG00000255539, ENSG00000255541, ENSG00000255551, ENSG00000255552, ENSG00000255560, ENSG00000255563, ENSG00000255568, ENSG00000255575, ENSG00000255581, ENSG00000255585, ENSG00000255595,
ENSG00000255606, ENSG00000255641, ENSG00000255642, ENSG00000255663, ENSG00000255666, ENSG00000255669, ENSG00000255672, ENSG00000255679, ENSG00000255703, ENSG00000255723, ENSG00000255725, ENSG00000255727, ENSG00000255730, ENSG00000255760, ENSG00000255786, ENSG00000255790, ENSG00000255819, ENSG00000255835, ENSG00000255838, ENSG00000255864, ENSG00000255872, ENSG00000255875, ENSG00000255883, ENSG00000255885, ENSG00000255899,
ENSG00000255900, ENSG00000255910, ENSG00000255916, ENSG00000255919, ENSG00000255921, ENSG00000255947, ENSG00000255951, ENSG00000255958, ENSG00000255966, ENSG00000255967, ENSG00000255968, ENSG00000255992, ENSG00000256004, ENSG00000256007, ENSG00000256028, ENSG00000256030, ENSG00000256035, ENSG00000256044, ENSG00000256073, ENSG00000256077, ENSG00000256083, ENSG00000256098, ENSG00000256100, ENSG00000256128, ENSG00000256134,
ENSG00000256148, ENSG00000256155, ENSG00000256157, ENSG00000256159, ENSG00000256164, ENSG00000256167, ENSG00000256196, ENSG00000256206, ENSG00000256221, ENSG00000256237, ENSG00000256248, ENSG00000256276, ENSG00000256282, ENSG00000256283, ENSG00000256292, ENSG00000256293, ENSG00000256311, ENSG00000256343, ENSG00000256347, ENSG00000256349, ENSG00000256350, ENSG00000256371, ENSG00000256372, ENSG00000256377, ENSG00000256385,
ENSG00000256393, ENSG00000256407, ENSG00000256448, ENSG00000256450, ENSG00000256464, ENSG00000256482, ENSG00000256500, ENSG00000256514, ENSG00000256518, ENSG00000256540, ENSG00000256552, ENSG00000256566, ENSG00000256591, ENSG00000256594, ENSG00000256632, ENSG00000256633, ENSG00000256637, ENSG00000256640, ENSG00000256643, ENSG00000256646, ENSG00000256661, ENSG00000256663, ENSG00000256672, ENSG00000256681, ENSG00000256708,
ENSG00000256717, ENSG00000256720, ENSG00000256721, ENSG00000256725, ENSG00000256742, ENSG00000256769, ENSG00000256779, ENSG00000256790, ENSG00000256803, ENSG00000256804, ENSG00000256810, ENSG00000256825, ENSG00000256826, ENSG00000256837, ENSG00000256843, ENSG00000256851, ENSG00000256861, ENSG00000256879, ENSG00000256902, ENSG00000256906, ENSG00000256913, ENSG00000256925, ENSG00000256927, ENSG00000256937, ENSG00000256943,
ENSG00000256948, ENSG00000256950, ENSG00000256951, ENSG00000256963, ENSG00000256966, ENSG00000256969, ENSG00000256972, ENSG00000256982, ENSG00000256984, ENSG00000256986, ENSG00000256987, ENSG00000256994, ENSG00000257005, ENSG00000257048, ENSG00000257052, ENSG00000257060, ENSG00000257062, ENSG00000257065, ENSG00000257087, ENSG00000257097, ENSG00000257113, ENSG00000257114, ENSG00000257126, ENSG00000257129, ENSG00000257135,
ENSG00000257137, ENSG00000257139, ENSG00000257146, ENSG00000257155, ENSG00000257164, ENSG00000257169, ENSG00000257191, ENSG00000257195, ENSG00000257221, ENSG00000257228, ENSG00000257231, ENSG00000257252, ENSG00000257271, ENSG00000257275, ENSG00000257296, ENSG00000257302, ENSG00000257303, ENSG00000257319, ENSG00000257327, ENSG00000257336, ENSG00000257341, ENSG00000257343, ENSG00000257345, ENSG00000257355, ENSG00000257359,
ENSG00000257376, ENSG00000257379, ENSG00000257384, ENSG00000257389, ENSG00000257390, ENSG00000257405, ENSG00000257414, ENSG00000257433, ENSG00000257476, ENSG00000257477, ENSG00000257488, ENSG00000257489, ENSG00000257497, ENSG00000257503, ENSG00000257512, ENSG00000257514, ENSG00000257520, ENSG00000257531, ENSG00000257545, ENSG00000257564, ENSG00000257576, ENSG00000257580, ENSG00000257582, ENSG00000257599, ENSG00000257611,
ENSG00000257622, ENSG00000257643, ENSG00000257649, ENSG00000257666, ENSG00000257668, ENSG00000257674, ENSG00000257680, ENSG00000257681, ENSG00000257683, ENSG00000257718, ENSG00000257720, ENSG00000257723, ENSG00000257725, ENSG00000257763, ENSG00000257767, ENSG00000257773, ENSG00000257777, ENSG00000257800, ENSG00000257808, ENSG00000257818, ENSG00000257820, ENSG00000257830, ENSG00000257839, ENSG00000257844, ENSG00000257847,
ENSG00000257848, ENSG00000257865, ENSG00000257875, ENSG00000257878, ENSG00000257894, ENSG00000257896, ENSG00000257897, ENSG00000257900, ENSG00000257906, ENSG00000257912, ENSG00000257920, ENSG00000257921, ENSG00000257935, ENSG00000257941, ENSG00000257953, ENSG00000257954, ENSG00000257989, ENSG00000258010, ENSG00000258017, ENSG00000258018, ENSG00000258033, ENSG00000258038, ENSG00000258048, ENSG00000258051, ENSG00000258072,
ENSG00000258073, ENSG00000258074, ENSG00000258077, ENSG00000258082, ENSG00000258086, ENSG00000258101, ENSG00000258104, ENSG00000258107, ENSG00000258111, ENSG00000258120, ENSG00000258125, ENSG00000258128, ENSG00000258130, ENSG00000258148, ENSG00000258175, ENSG00000258179, ENSG00000258184, ENSG00000258186, ENSG00000258197, ENSG00000258202, ENSG00000258215, ENSG00000258224, ENSG00000258230, ENSG00000258244, ENSG00000258251,
ENSG00000258253, ENSG00000258256, ENSG00000258271, ENSG00000258278, ENSG00000258284, ENSG00000258285, ENSG00000258288, ENSG00000258300, ENSG00000258311, ENSG00000258325, ENSG00000258352, ENSG00000258357, ENSG00000258358, ENSG00000258359, ENSG00000258368, ENSG00000258373, ENSG00000258376, ENSG00000258380, ENSG00000258384, ENSG00000258399, ENSG00000258402, ENSG00000258404, ENSG00000258411, ENSG00000258425, ENSG00000258427,
ENSG00000258446, ENSG00000258452, ENSG00000258457, ENSG00000258465, ENSG00000258469, ENSG00000258474, ENSG00000258476, ENSG00000258477, ENSG00000258485, ENSG00000258491, ENSG00000258493, ENSG00000258503, ENSG00000258504, ENSG00000258507, ENSG00000258527, ENSG00000258529, ENSG00000258531, ENSG00000258535, ENSG00000258537, ENSG00000258539, ENSG00000258556, ENSG00000258560, ENSG00000258565, ENSG00000258566, ENSG00000258568,
ENSG00000258569, ENSG00000258571, ENSG00000258577, ENSG00000258578, ENSG00000258581, ENSG00000258590, ENSG00000258591, ENSG00000258592, ENSG00000258605, ENSG00000258608, ENSG00000258611, ENSG00000258615, ENSG00000258620, ENSG00000258623, ENSG00000258626, ENSG00000258629, ENSG00000258633, ENSG00000258636, ENSG00000258650, ENSG00000258653, ENSG00000258655, ENSG00000258657, ENSG00000258658, ENSG00000258665, ENSG00000258666,
ENSG00000258668, ENSG00000258674, ENSG00000258675, ENSG00000258677, ENSG00000258679, ENSG00000258689, ENSG00000258690, ENSG00000258691, ENSG00000258692, ENSG00000258694, ENSG00000258704, ENSG00000258711, ENSG00000258718, ENSG00000258728, ENSG00000258732, ENSG00000258741, ENSG00000258743, ENSG00000258748, ENSG00000258752, ENSG00000258754, ENSG00000258759, ENSG00000258764, ENSG00000258769, ENSG00000258773, ENSG00000258774,
ENSG00000258776, ENSG00000258777, ENSG00000258778, ENSG00000258785, ENSG00000258790, ENSG00000258793, ENSG00000258796, ENSG00000258802, ENSG00000258806, ENSG00000258809, ENSG00000258810, ENSG00000258813, ENSG00000258814, ENSG00000258815, ENSG00000258825, ENSG00000258826, ENSG00000258828, ENSG00000258829, ENSG00000258846, ENSG00000258851, ENSG00000258854, ENSG00000258864, ENSG00000258870, ENSG00000258881, ENSG00000258887,
ENSG00000258892, ENSG00000258895, ENSG00000258897, ENSG00000258915, ENSG00000258917, ENSG00000258924, ENSG00000258934, ENSG00000258935, ENSG00000258941, ENSG00000258944, ENSG00000258948, ENSG00000258952, ENSG00000258955, ENSG00000258957, ENSG00000258959, ENSG00000258963, ENSG00000258965, ENSG00000258967, ENSG00000258971, ENSG00000258973, ENSG00000258981, ENSG00000258982, ENSG00000258989, ENSG00000258993, ENSG00000258998,
ENSG00000258999, ENSG00000259003, ENSG00000259010, ENSG00000259013, ENSG00000259023, ENSG00000259047, ENSG00000259050, ENSG00000259051, ENSG00000259053, ENSG00000259054, ENSG00000259059, ENSG00000259060, ENSG00000259066, ENSG00000259068, ENSG00000259078, ENSG00000259079, ENSG00000259080, ENSG00000259084, ENSG00000259088, ENSG00000259094, ENSG00000259096, ENSG00000259098, ENSG00000259100, ENSG00000259106, ENSG00000259109,
ENSG00000259115, ENSG00000259121, ENSG00000259122, ENSG00000259130, ENSG00000259132, ENSG00000259136, ENSG00000259137, ENSG00000259140, ENSG00000259144, ENSG00000259157, ENSG00000259160, ENSG00000259161, ENSG00000259164, ENSG00000259167, ENSG00000259171, ENSG00000259180, ENSG00000259201, ENSG00000259205, ENSG00000259215, ENSG00000259217, ENSG00000259221, ENSG00000259228, ENSG00000259231, ENSG00000259235, ENSG00000259238,
ENSG00000259242, ENSG00000259251, ENSG00000259265, ENSG00000259269, ENSG00000259273, ENSG00000259275, ENSG00000259279, ENSG00000259280, ENSG00000259285, ENSG00000259286, ENSG00000259287, ENSG00000259288, ENSG00000259300, ENSG00000259301, ENSG00000259315, ENSG00000259316, ENSG00000259318, ENSG00000259319, ENSG00000259320, ENSG00000259322, ENSG00000259337, ENSG00000259338, ENSG00000259341, ENSG00000259342, ENSG00000259346,
ENSG00000259347, ENSG00000259348, ENSG00000259349, ENSG00000259350, ENSG00000259353, ENSG00000259354, ENSG00000259356, ENSG00000259358, ENSG00000259363, ENSG00000259370, ENSG00000259371, ENSG00000259372, ENSG00000259374, ENSG00000259375, ENSG00000259378, ENSG00000259380, ENSG00000259381, ENSG00000259404, ENSG00000259405, ENSG00000259409, ENSG00000259416, ENSG00000259424, ENSG00000259425, ENSG00000259430, ENSG00000259434,
ENSG00000259441, ENSG00000259450, ENSG00000259457, ENSG00000259459, ENSG00000259461, ENSG00000259466, ENSG00000259467, ENSG00000259474, ENSG00000259475, ENSG00000259477, ENSG00000259493, ENSG00000259496, ENSG00000259498, ENSG00000259500, ENSG00000259513, ENSG00000259521, ENSG00000259522, ENSG00000259531, ENSG00000259532, ENSG00000259544, ENSG00000259545, ENSG00000259555, ENSG00000259557, ENSG00000259562, ENSG00000259564,
ENSG00000259572, ENSG00000259577, ENSG00000259579, ENSG00000259580, ENSG00000259589, ENSG00000259591, ENSG00000259593, ENSG00000259595, ENSG00000259603, ENSG00000259609, ENSG00000259621, ENSG00000259630, ENSG00000259632, ENSG00000259635, ENSG00000259637, ENSG00000259641, ENSG00000259642, ENSG00000259652, ENSG00000259657, ENSG00000259661, ENSG00000259664, ENSG00000259669, ENSG00000259670, ENSG00000259675, ENSG00000259676,
ENSG00000259677, ENSG00000259678, ENSG00000259685, ENSG00000259686, ENSG00000259687, ENSG00000259695, ENSG00000259699, ENSG00000259700, ENSG00000259702, ENSG00000259703, ENSG00000259707, ENSG00000259709, ENSG00000259712, ENSG00000259717, ENSG00000259720, ENSG00000259722, ENSG00000259725, ENSG00000259738, ENSG00000259747, ENSG00000259750, ENSG00000259753, ENSG00000259755, ENSG00000259763, ENSG00000259774, ENSG00000259781,
ENSG00000259784, ENSG00000259786, ENSG00000259788, ENSG00000259799, ENSG00000259826, ENSG00000259827, ENSG00000259832, ENSG00000259838, ENSG00000259843, ENSG00000259844, ENSG00000259846, ENSG00000259848, ENSG00000259863, ENSG00000259864, ENSG00000259867, ENSG00000259869, ENSG00000259899, ENSG00000259905, ENSG00000259910, ENSG00000259918, ENSG00000259923, ENSG00000259924, ENSG00000259925, ENSG00000259929, ENSG00000259931,
ENSG00000259943, ENSG00000259953, ENSG00000259957, ENSG00000259971, ENSG00000259983, ENSG00000259984, ENSG00000260000, ENSG00000260005, ENSG00000260007, ENSG00000260018, ENSG00000260031, ENSG00000260051, ENSG00000260057, ENSG00000260081, ENSG00000260093, ENSG00000260101, ENSG00000260103, ENSG00000260109, ENSG00000260112, ENSG00000260113, ENSG00000260123, ENSG00000260131, ENSG00000260148, ENSG00000260152, ENSG00000260156,
ENSG00000260159, ENSG00000260170, ENSG00000260173, ENSG00000260174, ENSG00000260184, ENSG00000260186, ENSG00000260209, ENSG00000260213, ENSG00000260219, ENSG00000260232, ENSG00000260233, ENSG00000260240, ENSG00000260247, ENSG00000260249, ENSG00000260265, ENSG00000260272, ENSG00000260274, ENSG00000260281, ENSG00000260282, ENSG00000260285, ENSG00000260308, ENSG00000260317, ENSG00000260318, ENSG00000260338, ENSG00000260341,
ENSG00000260342, ENSG00000260345, ENSG00000260347, ENSG00000260350, ENSG00000260352, ENSG00000260371, ENSG00000260375, ENSG00000260395, ENSG00000260403, ENSG00000260404, ENSG00000260411, ENSG00000260413, ENSG00000260420, ENSG00000260430, ENSG00000260440, ENSG00000260441, ENSG00000260443, ENSG00000260450, ENSG00000260455, ENSG00000260459, ENSG00000260469, ENSG00000260472, ENSG00000260475, ENSG00000260479, ENSG00000260483,
ENSG00000260488, ENSG00000260493, ENSG00000260498, ENSG00000260519, ENSG00000260521, ENSG00000260526, ENSG00000260537, ENSG00000260545, ENSG00000260549, ENSG00000260565, ENSG00000260572, ENSG00000260584, ENSG00000260608, ENSG00000260618, ENSG00000260622, ENSG00000260624, ENSG00000260641, ENSG00000260643, ENSG00000260650, ENSG00000260657, ENSG00000260658, ENSG00000260661, ENSG00000260664, ENSG00000260669, ENSG00000260674,
ENSG00000260678, ENSG00000260687, ENSG00000260702, ENSG00000260714, ENSG00000260729, ENSG00000260735, ENSG00000260742, ENSG00000260762, ENSG00000260774, ENSG00000260776, ENSG00000260778, ENSG00000260782, ENSG00000260795, ENSG00000260797, ENSG00000260806, ENSG00000260818, ENSG00000260828, ENSG00000260837, ENSG00000260848, ENSG00000260851, ENSG00000260861, ENSG00000260870, ENSG00000260874, ENSG00000260889, ENSG00000260899,
ENSG00000260905, ENSG00000260908, ENSG00000260910, ENSG00000260914, ENSG00000260924, ENSG00000260927, ENSG00000260932, ENSG00000260944, ENSG00000260971, ENSG00000260976, ENSG00000260991, ENSG00000260992, ENSG00000261002, ENSG00000261029, ENSG00000261039, ENSG00000261045, ENSG00000261054, ENSG00000261067, ENSG00000261071, ENSG00000261080, ENSG00000261084, ENSG00000261092, ENSG00000261094, ENSG00000261130, ENSG00000261147,
ENSG00000261190, ENSG00000261199, ENSG00000261202, ENSG00000261208, ENSG00000261215, ENSG00000261220, ENSG00000261226, ENSG00000261227, ENSG00000261235, ENSG00000261239, ENSG00000261242, ENSG00000261259, ENSG00000261265, ENSG00000261268, ENSG00000261281, ENSG00000261295, ENSG00000261299, ENSG00000261303, ENSG00000261313, ENSG00000261315, ENSG00000261317, ENSG00000261348, ENSG00000261349, ENSG00000261369, ENSG00000261395,
ENSG00000261410, ENSG00000261416, ENSG00000261420, ENSG00000261423, ENSG00000261424, ENSG00000261427, ENSG00000261431, ENSG00000261437, ENSG00000261439, ENSG00000261459, ENSG00000261471, ENSG00000261472, ENSG00000261485, ENSG00000261487, ENSG00000261496, ENSG00000261514, ENSG00000261522, ENSG00000261549, ENSG00000261553, ENSG00000261559, ENSG00000261574, ENSG00000261575, ENSG00000261588, ENSG00000261595, ENSG00000261606,
ENSG00000261611, ENSG00000261614, ENSG00000261635, ENSG00000261637, ENSG00000261645, ENSG00000261647, ENSG00000261680, ENSG00000261691, ENSG00000261717, ENSG00000261723, ENSG00000261725, ENSG00000261727, ENSG00000261759, ENSG00000261761, ENSG00000261793, ENSG00000261804, ENSG00000261810, ENSG00000261811, ENSG00000261821, ENSG00000261831, ENSG00000261832, ENSG00000261863, ENSG00000261882, ENSG00000261884, ENSG00000261886,
ENSG00000262000, ENSG00000262001, ENSG00000262008, ENSG00000262031, ENSG00000262067, ENSG00000262097, ENSG00000262099, ENSG00000262106, ENSG00000262133, ENSG00000262141, ENSG00000262147, ENSG00000262222, ENSG00000262262, ENSG00000262271, ENSG00000262294, ENSG00000262302, ENSG00000262304, ENSG00000262322, ENSG00000262352, ENSG00000262400, ENSG00000262402, ENSG00000262420, ENSG00000262470, ENSG00000262471, ENSG00000262481,
ENSG00000262495, ENSG00000262518, ENSG00000262539, ENSG00000262560, ENSG00000262561, ENSG00000262583, ENSG00000262587, ENSG00000262619, ENSG00000262633, ENSG00000262651, ENSG00000262660, ENSG00000262678, ENSG00000262681, ENSG00000262691, ENSG00000262703, ENSG00000262708, ENSG00000262728, ENSG00000262730, ENSG00000262772, ENSG00000262777, ENSG00000262801, ENSG00000262810, ENSG00000262831, ENSG00000262879, ENSG00000262880,
ENSG00000262898, ENSG00000262903, ENSG00000262920, ENSG00000262950, ENSG00000262962, ENSG00000262990, ENSG00000263013, ENSG00000263017, ENSG00000263020, ENSG00000263045, ENSG00000263063, ENSG00000263082, ENSG00000263096, ENSG00000263126, ENSG00000263146, ENSG00000263179, ENSG00000263212, ENSG00000263219, ENSG00000263237, ENSG00000263252, ENSG00000263293, ENSG00000263300, ENSG00000263307, ENSG00000263312, ENSG00000263343,
ENSG00000263366, ENSG00000263369, ENSG00000263370, ENSG00000263396, ENSG00000263405, ENSG00000263450, ENSG00000263585, ENSG00000263606, ENSG00000263620, ENSG00000263627, ENSG00000263648, ENSG00000263682, ENSG00000263684, ENSG00000263709, ENSG00000263748, ENSG00000263781, ENSG00000263788, ENSG00000263809, ENSG00000263846, ENSG00000263862, ENSG00000263873, ENSG00000263884, ENSG00000263917, ENSG00000263934, ENSG00000263958,
ENSG00000263963, ENSG00000264000, ENSG00000264031, ENSG00000264057, ENSG00000264058, ENSG00000264063, ENSG00000264066, ENSG00000264070, ENSG00000264093, ENSG00000264116, ENSG00000264138, ENSG00000264148, ENSG00000264150, ENSG00000264164, ENSG00000264174, ENSG00000264187, ENSG00000264289, ENSG00000264296, ENSG00000264300, ENSG00000264340, ENSG00000264345, ENSG00000264388, ENSG00000264431, ENSG00000264435, ENSG00000264443,
ENSG00000264444, ENSG00000264458, ENSG00000264488, ENSG00000264527, ENSG00000264538, ENSG00000264545, ENSG00000264589, ENSG00000264630, ENSG00000264655, ENSG00000264659, ENSG00000264668, ENSG00000264697, ENSG00000264699, ENSG00000264714, ENSG00000264772, ENSG00000264834, ENSG00000264845, ENSG00000264860, ENSG00000264881, ENSG00000264907, ENSG00000264914, ENSG00000264920, ENSG00000264958, ENSG00000264970, ENSG00000264971,
ENSG00000265008, ENSG00000265015, ENSG00000265028, ENSG00000265038, ENSG00000265060, ENSG00000265061, ENSG00000265099, ENSG00000265118, ENSG00000265125, ENSG00000265136, ENSG00000265168, ENSG00000265179, ENSG00000265257, ENSG00000265261, ENSG00000265262, ENSG00000265293, ENSG00000265316, ENSG00000265342, ENSG00000265356, ENSG00000265402, ENSG00000265428, ENSG00000265451, ENSG00000265460, ENSG00000265469, ENSG00000265614,
ENSG00000265690, ENSG00000265735, ENSG00000265750, ENSG00000265758, ENSG00000265794, ENSG00000265798, ENSG00000265799, ENSG00000265815, ENSG00000265818, ENSG00000265853, ENSG00000265863, ENSG00000265888, ENSG00000265897, ENSG00000265907, ENSG00000265916, ENSG00000265934, ENSG00000265936, ENSG00000265982, ENSG00000266013, ENSG00000266036, ENSG00000266050, ENSG00000266076, ENSG00000266079, ENSG00000266086, ENSG00000266101,
ENSG00000266120, ENSG00000266149, ENSG00000266155, ENSG00000266184, ENSG00000266202, ENSG00000266256, ENSG00000266282, ENSG00000266283, ENSG00000266288, ENSG00000266296, ENSG00000266302, ENSG00000266304, ENSG00000266312, ENSG00000266373, ENSG00000266397, ENSG00000266441, ENSG00000266473, ENSG00000266501, ENSG00000266527, ENSG00000266575, ENSG00000266648, ENSG00000266673, ENSG00000266707, ENSG00000266708, ENSG00000266718,
ENSG00000266771, ENSG00000266802, ENSG00000266820, ENSG00000266824, ENSG00000266844, ENSG00000266858, ENSG00000266865, ENSG00000266899, ENSG00000266904, ENSG00000266913, ENSG00000266920, ENSG00000266929, ENSG00000266933, ENSG00000266943, ENSG00000266950, ENSG00000266953, ENSG00000266955, ENSG00000266959, ENSG00000266969, ENSG00000266981, ENSG00000266984, ENSG00000266988, ENSG00000266994, ENSG00000266997, ENSG00000267001,
ENSG00000267002, ENSG00000267022, ENSG00000267032, ENSG00000267036, ENSG00000267046, ENSG00000267047, ENSG00000267048, ENSG00000267059, ENSG00000267082, ENSG00000267084, ENSG00000267088, ENSG00000267102, ENSG00000267110, ENSG00000267112, ENSG00000267113, ENSG00000267120, ENSG00000267121, ENSG00000267125, ENSG00000267140, ENSG00000267142, ENSG00000267144, ENSG00000267146, ENSG00000267147, ENSG00000267149, ENSG00000267150,
ENSG00000267162, ENSG00000267165, ENSG00000267166, ENSG00000267168, ENSG00000267173, ENSG00000267174, ENSG00000267179, ENSG00000267180, ENSG00000267185, ENSG00000267188, ENSG00000267191, ENSG00000267199, ENSG00000267209, ENSG00000267220, ENSG00000267227, ENSG00000267228, ENSG00000267239, ENSG00000267245, ENSG00000267261, ENSG00000267265, ENSG00000267268, ENSG00000267269, ENSG00000267278, ENSG00000267280, ENSG00000267282,
ENSG00000267287, ENSG00000267292, ENSG00000267299, ENSG00000267312, ENSG00000267314, ENSG00000267315, ENSG00000267319, ENSG00000267321, ENSG00000267322, ENSG00000267325, ENSG00000267332, ENSG00000267334, ENSG00000267335, ENSG00000267336, ENSG00000267340, ENSG00000267348, ENSG00000267355, ENSG00000267360, ENSG00000267370, ENSG00000267375, ENSG00000267383, ENSG00000267385, ENSG00000267395, ENSG00000267396, ENSG00000267398,
ENSG00000267402, ENSG00000267409, ENSG00000267416, ENSG00000267417, ENSG00000267422, ENSG00000267426, ENSG00000267432, ENSG00000267436, ENSG00000267446, ENSG00000267452, ENSG00000267471, ENSG00000267472, ENSG00000267475, ENSG00000267477, ENSG00000267480, ENSG00000267484, ENSG00000267486, ENSG00000267487, ENSG00000267506, ENSG00000267517, ENSG00000267518, ENSG00000267519, ENSG00000267526, ENSG00000267530, ENSG00000267532,
ENSG00000267550, ENSG00000267552, ENSG00000267561, ENSG00000267570, ENSG00000267581, ENSG00000267582, ENSG00000267583, ENSG00000267590, ENSG00000267591, ENSG00000267592, ENSG00000267594, ENSG00000267597, ENSG00000267598, ENSG00000267599, ENSG00000267604, ENSG00000267618, ENSG00000267623, ENSG00000267628, ENSG00000267629, ENSG00000267630, ENSG00000267640, ENSG00000267642, ENSG00000267652, ENSG00000267653, ENSG00000267654,
ENSG00000267658, ENSG00000267662, ENSG00000267676, ENSG00000267678, ENSG00000267699, ENSG00000267706, ENSG00000267708, ENSG00000267712, ENSG00000267714, ENSG00000267716, ENSG00000267717, ENSG00000267733, ENSG00000267737, ENSG00000267740, ENSG00000267742, ENSG00000267745, ENSG00000267750, ENSG00000267751, ENSG00000267756, ENSG00000267760, ENSG00000267764, ENSG00000267778, ENSG00000267779, ENSG00000267797, ENSG00000267799,
ENSG00000267827, ENSG00000267852, ENSG00000267858, ENSG00000267905, ENSG00000267938, ENSG00000267952, ENSG00000267980, ENSG00000267986, ENSG00000267990, ENSG00000268053, ENSG00000268061, ENSG00000268088, ENSG00000268100, ENSG00000268107, ENSG00000268133, ENSG00000268153, ENSG00000268157, ENSG00000268163, ENSG00000268173, ENSG00000268186, ENSG00000268193, ENSG00000268222, ENSG00000268230, ENSG00000268243, ENSG00000268266,
ENSG00000268267, ENSG00000268279, ENSG00000268282, ENSG00000268357, ENSG00000268361, ENSG00000268364, ENSG00000268400, ENSG00000268401, ENSG00000268412, ENSG00000268434, ENSG00000268438, ENSG00000268455, ENSG00000268465, ENSG00000268473, ENSG00000268505, ENSG00000268510, ENSG00000268560, ENSG00000268564, ENSG00000268589, ENSG00000268595, ENSG00000268614, ENSG00000268620, ENSG00000268643, ENSG00000268660, ENSG00000268711,
ENSG00000268714, ENSG00000268723, ENSG00000268729, ENSG00000268742, ENSG00000268744, ENSG00000268750, ENSG00000268751, ENSG00000268754, ENSG00000268758, ENSG00000268784, ENSG00000268790, ENSG00000268797, ENSG00000268804, ENSG00000268847, ENSG00000268849, ENSG00000268858, ENSG00000268864, ENSG00000268869, ENSG00000268870, ENSG00000268889, ENSG00000268892, ENSG00000268957, ENSG00000269012, ENSG00000269014, ENSG00000269019,
ENSG00000269026, ENSG00000269032, ENSG00000269038, ENSG00000269054, ENSG00000269069, ENSG00000269107, ENSG00000269110, ENSG00000269118, ENSG00000269138, ENSG00000269139, ENSG00000269145, ENSG00000269151, ENSG00000269153, ENSG00000269154, ENSG00000269172, ENSG00000269181, ENSG00000269188, ENSG00000269236, ENSG00000269242, ENSG00000269243, ENSG00000269303, ENSG00000269307, ENSG00000269321, ENSG00000269352, ENSG00000269388,
ENSG00000269403, ENSG00000269421, ENSG00000269460, ENSG00000269469, ENSG00000269473, ENSG00000269476, ENSG00000269514, ENSG00000269516, ENSG00000269519, ENSG00000269533, ENSG00000269546, ENSG00000269547, ENSG00000269549, ENSG00000269580, ENSG00000269588, ENSG00000269590, ENSG00000269622, ENSG00000269646, ENSG00000269680, ENSG00000269693, ENSG00000269711, ENSG00000269737, ENSG00000269749, ENSG00000269755, ENSG00000269761,
ENSG00000269776, ENSG00000269786, ENSG00000269800, ENSG00000269806, ENSG00000269811, ENSG00000269837, ENSG00000269859, ENSG00000269896, ENSG00000269921, ENSG00000269939, ENSG00000269945, ENSG00000269954, ENSG00000269961, ENSG00000269968, ENSG00000269998, ENSG00000270024, ENSG00000270067, ENSG00000270069, ENSG00000270084, ENSG00000270090, ENSG00000270132, ENSG00000270136, ENSG00000270149, ENSG00000270160, ENSG00000270177
